PROX2 (prospero homeobox 2)
Homo sapiens, ChEA3, ARCHS4 co-expression library

Content: the 300 genes whose expression follows the factor's most closely across public RNA-seq samples

Co-expressed genes (300):
ASB17, KCNV1, FATE1, TIGD1, SPATA6L, TP53TG3C, CFAP69, WTIP, NTF4, LHFPL5, NXNL2, FBXO15, NPAP1, CCDC122, SOX30, ZNF713, MPV17L, PCDHA4, KIR3DX1, NUGGC, ANKRD20A10P, GSTO2, MYO3B, INTU, PKD1L2,
TCEANC2, ALPK1, SLFN12L, ZFC3H1, TCF23, OLA1P3, AKR1B15, DELEC1, CLN5, TPH2, FOXL2NB, ASPA, MCF2L2, IGFL4, AP4S1, PPP5D1P, ZBTB8B, TMEM78, HTN1, BMS1P19, TEX9, ANKLE1, MORN3, ADAM32, ZNF774,
CCDC30, OR7D2, ZNF793, ACOT11, F2RL3, FAM228B, EFCAB6, HELB, TRIM73, CATSPERG, INO80C, GADL1, CCDC163, AGO3, OTOA, CA5A, ZNF675, PINLYP, NPFFR1, MOGAT3, ASB3, CCDC125, POU5F2, AMD1P4, C5AR2,
ZNF37BP, PATE4, ZNF562, HCAR1, KCNMB3, RPAP2, TSLIG3C, SFXN2, PLEKHD1, PARP15, CATSPER2, MBD5, ARSG, ABCA9, TRPV3, CCDC169, SEPTIN14, GALR1, TTC7B, NIBAN3, SLC7A14, KIF6, DDHD1, ZDHHC15, ZNF382,
TMC2, FRK, PDCD6IPP2, CA5B, WHAMMP3, TMEM212, EFCAB12, FER1L5, TRAF7, IZUMO2, CCDC38, GTF2IP7, KCTD19, TRAPPC3L, ZNF674, STPG1, HDGF, WDPCP, BCL2L15, OPRD1, KIAA2012, MYLK3, GPR137C, ZNF431, EFCAB3,
RPS6KA5, ZNF471, ZNF200, DYNAP, ZNF670-ZNF695, SZT2, FAM221A, SHISA9, BCAS4, EYS, TFAP4, CFAP221, PCDHGA8, ZNF891, PUS7L, B4GALNT2, ZNF850, CFLAR, SPTLC3, DMAC2L, ZNF814, ZNF500, SLC25A16, ACOXL, NACC1,
CATSPERB, IQCF3, PRPF19, U2AF2, TOGARAM2, ATP1A4, MEFV, LRRC74B, ABHD18, HYKK, XKR5, POLN, ANKRD44, TLCD2, ADGRD2, ZNF716, ZNF99, NMNAT1, FCRL5, PCBD2, CFAP92, PTPA, CYB5R4, DNM1P46, CYP27C1,
SMIM31, ASTN2, P2RX5-TAX1BP3, ZNF665, TPTE2P2, CYB5R5, N4BP2L2, GANAB, KCNB1, WFDC1, NFE2L1, GTF2IRD2, SLC22A25, ZNF442, MDM4, CYSLTR1, EPPIN, FSIP2, SPIN2A, KCNJ5, ZNF273, RAB1B, TVP23A, ATP9B, CFL1P1,
LDHAL6CP, TMEM213, ASB18, MEIOC, SH2D6, COX18, AKAP13, ZNF621, USP5, LINC02210, MTFMT, GLIPR1L2, MIPOL1, ZNF37A, NKTR, SULT1B1, SCART1, SYNDIG1, SLC24A4, RNF222, SLC14A2, CCDC144A, MRPS17P1, TEX35, GABPB2,
SNX29P2, APOL4, GNB1, OR11A1, OPRM1, PCSK7, ZNF556, GK5, TTC34, AMELX, PCDHB1, CRACR2A, RGPD5, ADAMTSL3, PGBD4, RILPL1, ZNF519, IRAK1BP1, SPRY2, ZNF785, AP1S1, TMEM266, FGD4, LRRC57, EIF4G1,
SLC26A8, NPHP3, PODNL1, STMND1, CATIP, MAB21L3, APH1A, NFX1, CABP4, LRRC37A5P, ZSCAN30, ZNF8, FAM47E, ODF2L, HINFP, GOLGA2P5, ARL11, IDO2, DET1, PRDM5, ZNF383, ATM, HTRA4, LRRC59, CCDC200,
HRH4, SLC1A6, RRN3P1, STRC, ZBTB3, XAF1, ZNF487, EIF5A, FAM227A, SEC61A1, CYP46A1, NOTO, HDLBP, SFT2D2, CROCCP3, STK33, FGF13, ZNF506, ZNF429, ZNF320, EPS15P1, TRIM28, PLA2G2C, SND1, ZNF440
